# Stem cells, Duodenum

Organism: Mus musculus
Source: singleCellBase
Tissue: Duodenum

Markers, PMID 32350281 (3):
- Gkn3 (gastrokine 3)
- Igfbp4 (insulin-like growth factor binding protein 4)
- Olfm4 (olfactomedin 4)

Subtypes: Stem-like cells
Papers: Astrovirus infects actively secreting goblet cells and alters the gut mucus barrier
